GO term: cystathionine gamma-lyase activity
Species: Gallus gallus
Database: Gene Ontology annotations
Description: Catalysis of the reaction: L-cystathionine + H2O = 2-oxobutanoate + L-cysteine + NH4+.
Identifier: GO:0004123
Parent terms: is a carbon-sulfur lyase activity
Aspect: molecular function
Evidence codes: IBA biological aspect of ancestor; IEA electronic annotation

Genes annotated directly (1):
- CTH (cystathionine gamma-lyase): enables, IBA; IEA
